MTHFD1 (methylenetetrahydrofolate dehydrogenase, cyclohydrolase and formyltetrahydrofolate synthetase 1)
Homo sapiens, GTRD 20.06

Method: at least one ChIP-seq meta-cluster of the factor in the promoter, -1000 to +100 bp from the transcription start site

Bound genes (26):
- AC127002.2
- AL122035.1
- AL122035.2
- BCL9L (BCL9 like)
- CLASP2 (cytoplasmic linker associated protein 2)
- EEF1A1 (eukaryotic translation elongation factor 1 alpha 1)
- ENSG00000273270
- FOXK2 (forkhead box K2)
- H4C3 (H4 clustered histone 3)
- HIST1H3B
- HNRNPK (heterogeneous nuclear ribonucleoprotein K)
- KCTD20 (potassium channel tetramerization domain containing 20)
- KEAP1 (kelch like ECH associated protein 1)
- KNTC1 (kinetochore associated 1)
- MTHFD1 (methylenetetrahydrofolate dehydrogenase, cyclohydrolase and formyltetrahydrofolate synthetase 1)
- NAA38 (N-alpha-acetyltransferase 38, NatC auxiliary subunit)
- PALLD (palladin, cytoskeletal associated protein)
- PCBP1 (poly(rC) binding protein 1)
- PCBP1-AS1 (PCBP1 antisense RNA 1)
- PGK1 (phosphoglycerate kinase 1)
- PXT1 (peroxisomal testis enriched protein 1)
- RMI1 (RecQ mediated genome instability 1)
- RNF6 (ring finger protein 6)
- RNU6-1 (RNA, U6 small nuclear 1)
- SNRNP35 (small nuclear ribonucleoprotein U11/U12 subunit 35)
- ZCCHC8 (zinc finger CCHC-type containing 8)
